Organism: Homo sapiens
Source: miEAA, miRPathDB GO Biological process mature

microRNAs (6):
hsa-miR-128-1-5p, hsa-miR-133b, hsa-miR-223-3p, hsa-miR-4313, hsa-miR-451a, hsa-miR-95-5p

microRNA set: spinal cord development
